microRNA set: amyotrophic lateral sclerosis
Species: Mus musculus
Database: miEAA, MNDR mature

microRNAs (395):
mmu-miR-467b-3p, mmu-miR-346-5p, mmu-miR-129-2-3p, mmu-miR-30e-5p, mmu-miR-103-3p, mmu-miR-3070-2-3p, mmu-miR-298-5p, mmu-miR-192-5p, mmu-miR-1895, mmu-miR-543-3p, mmu-miR-190a-5p, mmu-let-7c-5p, mmu-miR-28a-3p, mmu-miR-296-3p, mmu-miR-5119, mmu-miR-382-3p, mmu-miR-154-3p, mmu-miR-710, mmu-miR-877-5p, mmu-miR-411-3p, mmu-let-7b-5p, mmu-miR-199a-3p, mmu-miR-3970, mmu-let-7d-3p, mmu-miR-3069-5p,
mmu-miR-376b-3p, mmu-miR-145a-3p, mmu-miR-377-3p, mmu-miR-3475-5p, mmu-miR-5112, mmu-miR-181a-1-3p, mmu-miR-374c-3p, mmu-miR-369-5p, mmu-miR-3962, mmu-miR-3059-5p, mmu-miR-10b-5p, mmu-miR-344i, mmu-miR-222-3p, mmu-miR-181c-5p, mmu-miR-96-3p, mmu-miR-499-3p, mmu-let-7f-5p, mmu-miR-186-5p, mmu-miR-1949, mmu-miR-758-5p, mmu-miR-146b-5p, mmu-miR-543-5p, mmu-miR-23a-3p, mmu-miR-34a-5p, mmu-miR-455-3p,
mmu-miR-17-5p, mmu-miR-652-3p, mmu-miR-1843a-5p, mmu-miR-137-3p, mmu-miR-139-5p, mmu-miR-3105-5p, mmu-miR-324-5p, mmu-miR-2861, mmu-miR-365-3p, mmu-miR-93-5p, mmu-miR-1198-5p, mmu-miR-92a-2-5p, mmu-miR-5616-5p, mmu-miR-1893, mmu-miR-212-5p, mmu-miR-5114, mmu-miR-296-5p, mmu-miR-487b-3p, mmu-miR-125a-5p, mmu-miR-324-3p, mmu-miR-124-3p, mmu-miR-3065-3p, mmu-miR-466m-5p, mmu-miR-3064-5p, mmu-miR-883b-5p,
mmu-miR-3092-5p, mmu-miR-30d-5p, mmu-miR-151-3p, mmu-miR-193b-3p, mmu-miR-214-3p, mmu-miR-132-3p, mmu-miR-125a-3p, mmu-miR-539-5p, mmu-miR-132-5p, mmu-miR-542-3p, mmu-miR-149-5p, mmu-let-7e-5p, mmu-miR-136-5p, mmu-miR-3068-3p, mmu-miR-340-3p, mmu-miR-33-5p, mmu-miR-5099, mmu-miR-29b-1-5p, mmu-miR-221-3p, mmu-miR-127-5p, mmu-miR-467c-3p, mmu-miR-770-3p, mmu-miR-291b-3p, mmu-miR-137-5p, mmu-miR-708-3p,
mmu-miR-433-3p, mmu-miR-25-5p, mmu-miR-183-5p, mmu-miR-34c-5p, mmu-miR-497b, mmu-miR-133a-3p, mmu-miR-466c-5p, mmu-miR-5624-5p, mmu-miR-154-5p, mmu-miR-218-5p, mmu-miR-15b-5p, mmu-miR-1899, mmu-miR-463-3p, mmu-miR-331-3p, mmu-miR-26a-5p, mmu-miR-3473c, mmu-miR-107-3p, mmu-miR-744-5p, mmu-miR-331-5p, mmu-miR-1843a-3p, mmu-miR-410-3p, mmu-miR-1894-3p, mmu-miR-29b-3p, mmu-miR-1193-3p, mmu-miR-130a-3p,
mmu-miR-30c-5p, mmu-miR-344e-3p, mmu-miR-3085-3p, mmu-miR-3544-3p, mmu-miR-325-5p, mmu-miR-697, mmu-miR-701-5p, mmu-miR-292a-3p, mmu-miR-1953, mmu-miR-96-5p, mmu-miR-155-5p, mmu-miR-128-3p, mmu-miR-350-3p, mmu-miR-31-5p, mmu-let-7g-5p, mmu-miR-326-3p, mmu-miR-3110-5p, mmu-miR-503-5p, mmu-miR-1247-5p, mmu-miR-679-5p, mmu-miR-3095-3p, mmu-miR-26b-5p, mmu-miR-24-2-5p, mmu-miR-678, mmu-miR-7a-2-3p,
mmu-miR-138-1-3p, mmu-miR-3474, mmu-miR-5620-3p, mmu-miR-804, mmu-miR-344c-5p, mmu-miR-547-3p, mmu-miR-151-5p, mmu-miR-185-5p, mmu-miR-539-3p, mmu-miR-712-5p, mmu-miR-369-3p, mmu-miR-883a-5p, mmu-miR-5103, mmu-miR-505-5p, mmu-miR-378b, mmu-miR-5131, mmu-miR-125b-2-3p, mmu-miR-344-5p, mmu-miR-153-5p, mmu-miR-19a-3p, mmu-miR-3963, mmu-miR-665-5p, mmu-miR-140-5p, mmu-miR-874-5p, mmu-miR-142a-3p,
mmu-miR-3094-3p, mmu-miR-19b-3p, mmu-miR-346-3p, mmu-let-7i-5p, mmu-miR-351-5p, mmu-miR-1907, mmu-miR-190a-3p, mmu-miR-214-5p, mmu-miR-27a-5p, mmu-miR-872-5p, mmu-miR-22-3p, mmu-miR-98-5p, mmu-miR-30b-3p, mmu-miR-491-5p, mmu-miR-216b-3p, mmu-miR-342-3p, mmu-miR-466e-5p, mmu-miR-219a-5p, mmu-miR-339-5p, mmu-miR-466b-5p, mmu-miR-434-5p, mmu-miR-688, mmu-miR-106b-5p, mmu-miR-375-3p, mmu-miR-30a-5p,
mmu-miR-671-5p, mmu-miR-7a-5p, mmu-miR-34c-3p, mmu-miR-212-3p, mmu-miR-148b-3p, mmu-miR-210-3p, mmu-miR-323-3p, mmu-miR-122-3p, mmu-miR-3069-3p, mmu-miR-1904, mmu-miR-5107-5p, mmu-miR-92a-3p, mmu-miR-1892, mmu-miR-713, mmu-miR-683, mmu-miR-1251-3p, mmu-miR-194-5p, mmu-miR-669h-3p, mmu-miR-99b-5p, mmu-miR-21a-5p, mmu-miR-3092-3p, mmu-miR-674-5p, mmu-miR-544-3p, mmu-miR-489-5p, mmu-miR-467e-5p,
mmu-miR-293-3p, mmu-miR-299a-3p, mmu-miR-718, mmu-miR-742-3p, mmu-miR-3091-3p, mmu-miR-223-3p, mmu-miR-494-5p, mmu-miR-3067-5p, mmu-miR-146a-5p, mmu-miR-3475-3p, mmu-miR-3086-3p, mmu-miR-15a-5p, mmu-miR-155-3p, mmu-miR-99b-3p, mmu-miR-465c-5p, mmu-miR-206-3p, mmu-miR-574-5p, mmu-miR-5621-5p, mmu-miR-101a-3p, mmu-miR-1839-3p, mmu-miR-761, mmu-miR-344b-3p, mmu-miR-501-3p, mmu-miR-184-5p, mmu-miR-182-5p,
mmu-miR-335-5p, mmu-miR-194-2-3p, mmu-miR-21a-3p, mmu-miR-664-3p, mmu-miR-491-3p, mmu-miR-129-5p, mmu-miR-743b-5p, mmu-miR-204-5p, mmu-miR-379-5p, mmu-miR-684, mmu-miR-764-5p, mmu-miR-125b-5p, mmu-miR-29c-3p, mmu-miR-195a-5p, mmu-miR-467b-5p, mmu-miR-181b-5p, mmu-miR-488-3p, mmu-miR-210-5p, mmu-miR-193a-3p, mmu-miR-1971, mmu-miR-195a-3p, mmu-miR-143-3p, mmu-miR-28a-5p, mmu-miR-106a-5p, mmu-miR-711,
mmu-miR-344-3p, mmu-miR-292a-5p, mmu-miR-880-5p, mmu-miR-1224-5p, mmu-miR-338-5p, mmu-miR-342-5p, mmu-miR-382-5p, mmu-miR-9-5p, mmu-miR-343, mmu-miR-181a-5p, mmu-miR-196a-2-3p, mmu-miR-1188-3p, mmu-miR-338-3p, mmu-miR-1961, mmu-miR-1843b-5p, mmu-miR-3095-5p, mmu-miR-147-3p, mmu-miR-674-3p, mmu-miR-714, mmu-miR-200c-5p, mmu-miR-301a-5p, mmu-miR-136-3p, mmu-miR-5120, mmu-miR-27b-3p, mmu-miR-3086-5p,
mmu-miR-532-5p, mmu-miR-1224-3p, mmu-miR-20a-5p, mmu-miR-20b-5p, mmu-miR-18b-3p, mmu-miR-467d-3p, mmu-miR-183-3p, mmu-miR-148b-5p, mmu-miR-107-5p, mmu-miR-709, mmu-miR-3072-5p, mmu-miR-466a-5p, mmu-miR-133b-3p, mmu-miR-1306-5p, mmu-miR-465a-5p, mmu-miR-2136, mmu-miR-301a-3p, mmu-miR-320-5p, mmu-miR-532-3p, mmu-miR-677-5p, mmu-miR-665-3p, mmu-miR-3081-5p, mmu-miR-10b-3p, mmu-miR-708-5p, mmu-miR-1927,
mmu-miR-3066-3p, mmu-miR-27a-3p, mmu-miR-497a-5p, mmu-miR-376a-3p, mmu-miR-466n-3p, mmu-let-7a-5p, mmu-miR-130b-3p, mmu-miR-329-3p, mmu-miR-204-3p, mmu-miR-686, mmu-miR-3060-5p, mmu-miR-3068-5p, mmu-miR-425-3p, mmu-miR-496a-5p, mmu-miR-1a-3p, mmu-miR-3082-5p, mmu-miR-466d-5p, mmu-miR-330-5p, mmu-miR-384-3p, mmu-miR-497a-3p, mmu-miR-101b-3p, mmu-miR-10a-3p, mmu-miR-668-5p, mmu-miR-302a-3p, mmu-miR-466a-3p,
mmu-miR-133b-5p, mmu-miR-127-3p, mmu-miR-1b-3p, mmu-miR-340-5p, mmu-miR-877-3p, mmu-miR-10a-5p, mmu-miR-541-3p, mmu-miR-5624-3p, mmu-miR-320-3p, mmu-miR-669g, mmu-miR-3066-5p, mmu-miR-344d-3p, mmu-miR-196b-3p, mmu-miR-337-3p, mmu-miR-18a-3p, mmu-miR-3968, mmu-miR-5625-3p, mmu-miR-495-3p, mmu-miR-328-3p, mmu-miR-873a-5p, mmu-miR-691, mmu-miR-670-5p, mmu-miR-221-5p, mmu-miR-5616-3p, mmu-miR-423-3p,
mmu-miR-196b-5p, mmu-miR-29a-3p, mmu-miR-216a-3p, mmu-miR-693-5p, mmu-miR-695, mmu-miR-188-5p, mmu-miR-100-5p, mmu-miR-153-3p, mmu-miR-380-3p, mmu-miR-362-3p, mmu-miR-99a-5p, mmu-miR-3067-3p, mmu-miR-449c-3p, mmu-let-7b-3p, mmu-miR-34b-5p, mmu-let-7d-5p, mmu-miR-30c-1-3p, mmu-miR-1958, mmu-miR-23b-3p, mmu-miR-142a-5p
